Organism: Homo sapiens
Source: Harmonizome dataset GO Molecular Function Annotations 2025
Set type: molecular function
Association: gene-molecular function associations from curated gene annotations
Measurement: association by literature curation

Genes (31):
- RACK1 (receptor for activated C kinase 1)
- TRPV4 (transient receptor potential cation channel subfamily V member 4)
- SLAMF1 (signaling lymphocytic activation molecule family member 1)
- AFAP1L2 (actin filament associated protein 1 like 2)
- NUP62 (nucleoporin 62)
- NLK (nemo like kinase)
- DAG1 (dystroglycan 1)
- ARHGAP5 (Rho GTPase activating protein 5)
- RUFY1 (RUN and FYVE domain containing 1)
- LAX1 (lymphocyte transmembrane adaptor 1)
- LCK (LCK proto-oncogene, Src family tyrosine kinase)
- SKAP1 (src kinase associated phosphoprotein 1)
- CCDC88A (coiled-coil and HOOK domain protein 88A)
- INPPL1 (inositol polyphosphate phosphatase like 1)
- SQSTM1 (sequestosome 1)
- SH3PXD2B (SH3 and PX domains 2B)
- BLNK (B cell linker)
- PAG1 (phosphoprotein membrane anchor with glycosphingolipid microdomains 1)
- DLC1 (DLC1 Rho GTPase activating protein)
- SH2B2 (SH2B adaptor protein 2)
- KHDRBS1 (KH RNA binding domain containing, signal transduction associated 1)
- SRC (SRC proto-oncogene, non-receptor tyrosine kinase)
- LILRB1 (leukocyte immunoglobulin like receptor B1)
- SLC7A8 (solute carrier family 7 member 8)
- CRK (CRK proto-oncogene, adaptor protein)
- SIGLEC10 (sialic acid binding Ig like lectin 10)
- IRS1 (insulin receptor substrate 1)
- PTK2 (protein tyrosine kinase 2)
- ABL1 (ABL proto-oncogene 1, non-receptor tyrosine kinase)
- SLC6A20 (solute carrier family 6 member 20)
- JAK2 (Janus kinase 2)

Gene list: SH2 domain binding
Interacting selectively and non-covalently with a SH2 domain (Src homology 2) of a protein, a protein domain of about 100 amino-acid residues and belonging to the alpha + beta domain class. (Gene Ontology, GO_0042169)
Link: http://amigo.geneontology.org/amigo/term/GO:0042169
